# Endothelial cells, Skeletal muscle

Organism: Mus musculus
Source: singleCellBase
Tissue: Skeletal muscle

Markers, PMID 30922843 (3):
Cdh5, Kdr, Pecam1

Markers, PMID 33037211 (2):
St6galnac3, Pecam1

Papers: High-Dimensional Single-Cell Cartography Reveals Novel Skeletal Muscle-Resident Cell Populations | Single-nucleus RNA-seq and FISH identify coordinated transcriptional activity in mammalian myofibers
